Organism: Schizosaccharomyces pombe
Source: PomBase single-locus phenotype annotations

Genes whose perturbation gives this phenotype (2):
- map3 (pheromone M-factor receptor Map3): map3-dn9 (partial_amino_acid_deletion, Not assayed or wild type, microscopy) PMID:27798845
- rgs1 (G-protein-signaling regulator Rgs1): rgs1delta (deletion, microscopy) PMID:27798845

Phenotype: FYPO:0010061
Identifier: FYPO:0010061
